Organism: Rattus norvegicus
Source: Rat Genome Database disease ontology annotations
Evidence codes: ISO sequence orthology

Genes annotated directly (16):
- Birc5 (baculoviral IAP repeat-containing 5): ISO PMID:16803539
- Ca9 (carbonic anhydrase 9): ISO PMID:17452774
- Cdc25b (cell division cycle 25B): ISO PMID:14559803
- Cdc25c (cell division cycle 25C): ISO PMID:12931023
- Cdkn1c (cyclin-dependent kinase inhibitor 1C): ISO from CTD PMID:22064387
- Celsr2 (cadherin, EGF LAG seven-pass G-type receptor 2): ISO from CTD PMID:22248470
- Csrp1 (cysteine and glycine-rich protein 1): ISO from CTD PMID:22248470
- Ddx1 (DEAD-box helicase 1): ISO from CTD PMID:22248470
- H19 (H19 imprinted maternally expressed transcript): ISO PMID:15228427
- Jup (junction plakoglobin): ISO PMID:12635138
- Kras (KRAS proto-oncogene, GTPase): ISO PMID:19419940
- Mmp7 (matrix metallopeptidase 7): ISO PMID:17352221
- Pten (phosphatase and tensin homolog): ISO from CTD PMID:16402032
- Ptk2 (protein tyrosine kinase 2): ISO PMID:15536334
- Skp2 (S-phase kinase associated protein 2): ISO PMID:16080017
- Tff1 (trefoil factor 1): ISO PMID:9221798

Disease: endometrial hyperplasia
An uterine benign neoplasm that is characterized by excessive proliferation of the cells of the endometrium.
Identifier: DOID:0080365
Synonyms: endometrial hyperplasias
Parent terms: is a uterine benign neoplasm; is a endometrial disease
Child terms with annotated genes: Endometrial Intraepithelial Neoplasia (1)
